Relations of Homo sapiens GPR182 in MSigDB transcription factor motif sets, through Pathway Commons

GPR182 has its expression controlled by ZNF384.